# PMC9217955-41598 2022 14933 MOESM8 ESM.xlsx-MASTL Kinase Assay-Gene Names MASTL

Organism: Homo sapiens
Source: Enrichr library Rummagene kinases
Set type: gene sets mined from supplementary tables of open-access papers
Resource: https://rummagene.com/

Genes (1473):
SLAIN2, PLEKHF1, SPINDOC, SETX, TRPS1, NEDD4L, DFFA, LAMTOR1, ZNF185, ZRANB2, TOP2A, SASH3, CHCHD3, NOP56, CFL2, OSBP, TJAP1, GMIP, STIP1, RPRD2, HEXIM2, PEA15, ATF7IP, PBXIP1, NELFB,
SSR3, KANK2, FNBP1, NPM1, GIT1, CUX1, TRIP10, CDS2, BRD4, CHMP2B, SLC6A15, SMC4, MTA2, RBM25, PDS5A, SSB, SCAF4, RPS3, TACC1, AFDN, SETSIP, MDN1, PTDSS2, PFKP, NAB2,
PCF11, NFIC, TP53BP2, MAP3K20, THUMPD1, RBM26, ERC1, EDC3, LEMD2, RUNX1, PGM1, LIG1, SET, LARP6, HSPA4, BUD13, ZFP36L2, RPTOR, HERC1, SLTM, PPP2R5A, PYHIN1, RPL27, QSER1, SNAI2,
CAVIN2, KNOP1, INTS12, EEF2K, YBX3, ANKRD13D, CCDC86, DDX51, ATP11C, ARHGEF11, LUC7L3, TAGLN2, EIF5B, OSBPL11, SRFBP1, SRSF10, EIF2S2, NDRG3, EI24, NFIB, ADNP, UNC45A, DNAJC17, PIEZO1, LARP1B,
SORBS3, ROCK1, RAB3GAP1, SH3PXD2B, ABL2, BRAF, ACLY, SP110, TNFRSF10A, PALM2AKAP2, PDLIM4, SMARCA2, HDAC6, PKP2, DNAJC5, ISCU, MAP3K7, RNF113A, LARP4B, ZYX, TOE1, NAA10, CNOT2, SACK1D, PTPN13,
PDE4D, HUWE1, UCK2, HP1BP3, VPS4B, RTN1, ZC3H18, DNAJB2, AKAP12, CD44, ZBTB38, MTA1, ADSL, EPRS1, PDXDC1, MAPT, AEBP2, RPL19, RPL31, BCL9L, DHX16, TNS2, MAP4, EHBP1L1, FAT1,
PEX19, LMNB1, BRF1, ASAP2, EIF3J, IWS1, SMG7, RETREG3, SGPP1, ASAP1, DSTN, FYCO1, EPS8, ATRX, PBX2, SPECC1L, DDX21, NCOR2, EIF4G3, ENTR1, KIF5B, SREK1IP1, FLNB, RIPOR1, MCM4,
KIAA1217, MRM3, RAVER1, HARS2, RTN4, LTBP1, MPRIP, NAA30, OTUD5, NSMCE3, RFFL, TMPO, MED1, VCPIP1, BCL7B, UBE2E3, CWC22, LIMA1, ATAD1, SDE2, RANBP10, RPS7, RBM15B, KIF13B, BASP1,
TRIM24, DSG2, STX12, MSH6, TANC2, ABI2, SCAMP3, NIPBL, CHAF1A, DDX46, PDLIM2, PGAM1, PBDC1, FRMD6, HDLBP, POLE3, EIF2AK4, GPATCH2, MIDEAS, TCEAL5, CAMSAP2, PBRM1, RIOK2, CHD9, EMD,
PDCD4, BRIP1, NDE1, ARHGAP5, DENR, STK39, TBC1D4, ZNF382, MGME1, PSME3, PSMD2, GPATCH8, HSPB2, HECTD1, FKBP5, SETD1A, SEC16A, CAVIN3, DPM1, IGF2BP2, GOLGA4, ZNF318, TNFRSF10C, CCDC93, ZNF638,
KPNA4, CDK12, CHAMP1, USP6NL, CCDC6, LEO1, RPS6KA3, PAK2, KATNA1, TJP2, WDR70, EFHD2, TCEAL3, RPS6, SERINC1, SLC39A10, NSUN2, SSH2, PTPN2, AGFG1, SNRNP200, FTH1P19, SLC38A1, FOSL2, CCDC43,
SKP1, EIF4G1, SFSWAP, RPL27A, CLIP1, PHKB, CPSF7, RIF1, DYNC1LI2, EPN1, EEF1B2, SRSF1, ESRRA, SYNRG, TAF1L, WDR33, BCR, EIF2A, CD2BP2, CTIF, HMGB1, ARAF, S100A11, DENND4C, AJUBA,
AHNAK, RPL26L1, GRB10, RASAL2, PRKAB1, LRRFIP1, STMN1, SRPK2, TGOLN2, SLC39A7, DTD1, CUL4B, SHARPIN, MBOAT2, UFL1, CGAS, TNC, ARHGAP21, UBR4, NAV1, CAVIN1, ILF3, PDS5B, PPP1R7, MCM2,
IBTK, SNCG, WNK1, IRF2BPL, PNN, TFAM, AP2M1, GIGYF2, RIOK1, MAP1B, CDYL, VPS51, RANGAP1, TP53I11, AKAP8, AFTPH, SPTBN2, PRRC2C, UFD1, WDR77, TPI1, DNM1L, ATG2B, SLK, RPL13,
SPAG1, RERE, SF3A1, PRKRA, PML, CLN3, USP39, DNAJC2, BPTF, COPB2, RPL30, SCAF8, ACSS2, RICTOR, TNS4, VDAC1, MNDA, CDC42BPB, SUDS3, N4BP1, HMGN1, RIN1, PSMD1, GCFC2, ATN1,
SSBP3, CAMK2D, RCC1, FLCN, NOP2, NEMF, MON1B, GLI3, PCNP, SUN2, ATG16L1, MINK1, RBBP6, INPPL1, GPS1, DBR1, EIF3A, TRAPPC10, GOLIM4, BAIAP2L1, CAP2, MLLT1, RPS16, ZNF800, LUZP1,
ZHX3, LARP7, BICD2, TBC1D10B, EPS15L1, SCLY, MDH1, TCOF1, MYCBP2, SNIP1, CCNYL3, SYNE2, YOD1, ZFC3H1, SAFB, CANX, WWTR1, RBM12B, CCNYL2, DAB2IP, RSRC2, BRCA1, COBLL1, SP100, RAD23B,
CARHSP1, MACF1, ABLIM1, RPL24, ZC3HAV1, TWIST1, CDC23, SOX15, SART3, TASOR2, FKBP15, TPX2, SNW1, FBXW9, NHSL3, SNX29P2, EPS8L2, H1-2, RANBP3, CBX3, PPP1R12A, SMARCC1, BRD2, ADRM1, EDC4,
SNX17, RFC1, SEC61B, PPP4R2, DLG5, PDCD11, OSBPL8, HSPH1, XRN2, DBN1, LTF, ARHGEF18, PLB1, ZNF217, CCDC82, ARHGEF5, SQSTM1, PGAM4, ELL, CAP1, ADAR, KLC2, MYBBP1A, RPS6KB1, BIN1,
TAF6, DAPK1, KANK1, CHAF1B, KRT18, BMP2K, MTFR1L, TMX4, RBM33, CMTR1, USP9X, TRAF2, SMARCA4, FAM114A1, LPCAT2, SRGAP3, FNBP4, OTUD4, MEPCE, TNFRSF10D, PSMA3, BCCIP, ANKS1A, CKAP4, BRD3,
PHLDB2, SKA3, ERBIN, EPS15, TOX4, YTHDC1, CPD, ARFGAP2, UNG, ANKRD54, MIEF1, FOXK1, YIPF1, CASC3, CEP350, LRBA, PURB, PLCH2, AXIN1, SH3BP5L, ZNF609, WDR4, SVIL, HNRNPC, RCOR1,
RALY, RPL4, CTNNA1, CAV2, EXOSC9, COPRS, DDB2, KRI1, CTTNBP2NL, NRBF2, TBC1D1, USP20, PSIP1, PARD3, PCYT1A, ABLIM3, PARVA, EPB41L4A, JUNB, BLOC1S3, ATXN2, ZC3H4, EFR3A, PTMA, SUFU,
SLITRK6, HSF1, TRIM16L, ZC3H11A, TUT4, KRR1, PCBP2, RNASEH1, DSP, COPE, TRPM7, NCAPH2, FCHO2, BCL2L12, AKAP1, SSH1, MAP2, INCENP, KTN1, FANCD2, NUP188, LMNB2, NFKB1, RPS6KA4, ALDOA,
CIRSR, TAOK1, KMT2A, PGRMC1, TMEM184B, H1-5, KHSRP, PHF6, PA2G4, CLINT1, CCNL1, GTSE1, KL, KCTD12, RABEP2, MAGED2, ARHGAP32, IRF2BP1, H1-4, STT3B, SLC16A1, ELF1, NECTIN1, RALGPS2, PAPOLA,
LIMCH1, PSMF1, DHX57, MAP3K2, PHAX, NUP155, COPS3, SLC26A2, POLR1F, EHBP1, NRDC, RAB11FIP5, MIA3, CDC42EP4, OBI1, ANO6, DOCK7, STRIP1, MOCOS, OCIAD1, DOCK5, PHC3, PCM1, ANKZF1, EXOC1,
PABIR2, MTCL2, SRSF7, USP8, WASF2, XPO6, SLIRP, SCAF11, ELOA, SZRD1, ITPRID2, ERCC6L, GPHN, AGPS, PLXDC2, SF3B1, PUM1, YME1L1, MLLT6, HSP90B1, ERCC6, BAIAP2L2, SMG9, PROSER2, NUMB,
THRAP3, SPTAN1, RFTN1, SIPA1L3, RPS6KA1, NEO1, PI4K2A, EPB41L1, MORC2, PPP2R5E, C2CD5, ETV6, NADK, NSD2, CHD8, EIF4ENIF1, SRSF11, MON1A, WRNIP1, DNAJB6, SLU7, FOXK2, EHD2, HDAC2, RTKN,
SRSF2, TOP1, EIF4EBP1, WDHD1, KIAA1143, SRRM2, PAK1, RBM15, POGZ, ADAM17, TPR, ABCF1, TBC1D8B, YAP1, PARN, CYBRD1, TOR1AIP1, EVPL, WAPL, TLE3, SF3B2, PPP1R12B, ARHGAP17, SDAD1, TRIM28,
SIRT1, G3BP1, NKAP, UIMC1, PGM3, PRPF38B, DIDO1, MDC1, TMEM230, PFKM, CCAR2, PUM2, DDX3X, ADD3, HNRNPA1, PAN3, HNRNPCL4, NIBAN2, U2AF2, RPL3, SRRM1, RBM6, RAD23A, MRTFA, BUB1B,
KIDINS220, SNRK, ARHGEF7, TANC1, PLIN3, PTMS, APIP, MRGBP, SEC31A, RBM12, PPID, FNBP1L, PRP4K, CHMP7, HDAC4, PPFIA1, ZC3H7B, NUP93, FAM177A1, PLA2G4A, CUL4A, CTR9, CCDC137, FYTTD1, EFNB2,
SLC20A2, PPA2, QSOX2, SPAG9, EIF3G, CTPS1, GATAD2A, BLTP3B, LSM14A, SLC38A2, MAP3K9, CNKSR1, STOM, NDRG1, UBA1, HNRNPA1L3, NCBP1, CEP170, USP40, PHF14, TRIP12, MAPK1, HSP90AA1, RABGEF1, MLF2,
SACK1G, RRBP1, NOP58, MTCL1, JPH1, RPS13, MYLK, NOP14, JADE3, SRRT, WBP4, SLC16A3, BIRC6, ZC3H14, RBL2, UBE2E2, ACIN1, DYNC1LI1, ZZEF1, LARP4, CD2AP, PLEKHA2, HJURP, RABGAP1L, CLEC16A,
SOS1, GNL1, TRAFD1, RIPK2, SRGAP2, CNGA4, TMCC1, COASY, TRERF1, GEMIN5, HDAC1, HTATSF1, RFX7, SYAP1, CLNS1A, WDR74, LMNA, STXBP5, SIK3, BAZ2A, NOLC1, AHCTF1, GATAD2B, RCHY1, PFAS,
GPRIN1, FXR2, FOXO1, PIMREG, LARP1, CDC42EP3, NUDC, PLEKHA5, HNRNPD, F11R, ITGB4, SRSF5, ARHGEF10, PAK4, TPD52L2, FLNA, SORBS2, PRKAA1, RABL6, MAGI3, MASTL, ESF1, SNX2, YBX1, MTDH,
NUCB1, ANLN, ANKLE2, GBF1, PRKAR1A, TMEM245, TMEM40, TMX1, EEF2, KIFAP3, HSPB1, SEC22B, MAST4, DSN1, HNRNPU, CAMKK2, PAFAH1B2, UTP14C, PLEC, RALBP1, JPH2, NASP, CTNNB1, EIF3D, PTBP1,
EPPK1, TAF12, BAG4, SAAL1, EEF1D, PEBP1, RAPGEF6, NSD1, TNRC18, VIM, PRPF40A, PNISR, API5, TOMM22, TGM1, SIPA1L1, CBX1, CCNYL1, AKAP17A, ZC3H13, IGF2R, RPS3A, UPF1, PSD4, PABIR1,
CD276, SCAF1, SLC66A2, NUP214, HSPA8, CFL1, HDAC7, S100A9, NOB1, GTF2F1, FLYWCH2, RBM10, MCMBP, STK10, IL1RAP, TRIM29, FAM171A1, GTF2F2, NSRP1, IRS1, RRM2B, DMTN, RNF14, CTTN, SHROOM3,
CILP, KPNA3, TFE3, TRIM16, EML3, RBM17, ARGLU1, CAV1, RANBP2, PRPF3, TCEA1, CHD4, LSR, OPTN, INPP5F, ARID1A, TNIK, IQSEC1, CEP43, SRSF6, MCRIP1, ZMYND8, CAAP1, CDC25B, PELP1,
SGTA, DYNC1H1, HELZ, KAT8, DCP1A, SLC4A7, DDX54, MYPN, ARHGEF2, XRCC1, GLCCI1, SH3PXD2A, KCTD3, DPYSL2, MICALL1, CALR, GTF3C3, SSH3, PANK2, HACD3, BAZ1B, INTS13, NOAZFP, MAPRE3, AMOTL1,
SMTN, SUGP1, AP3D1, FLII, PNKP, BAIAP2, CDK7, CENPC, RTN3, BOD1L1, USP24, SMC3, CRACR2B, ENSA, NCOR1, EXOC2, LYAR, VCAN, HSP90B2P, RAB8A, WDR26, TAOK3, RPL28, PPFIBP1, BAD,
RPAP3, TLN1, HIRIP3, ZNF592, TMF1, AKT1, ZCCHC8, MKI67, TOMM34, ARHGAP12, PRKAR1B, SCRIB, RNPEP, ZFYVE19, ZFP36L1, KLC4, CNOT3, PI4KB, GTF3C2, ELL2, NHSL1, BCL10, JPT1, ZC3HC1, UTP14A,
COL17A1, OGFR, RPL36AL, ATP2B1, NMT1, TACC2, EIF2B5, LGALS1, TFDP3, CHD3, PRRC2A, NEXN, RRP9, LAD1, PGM2, AFF4, HPS5, AKAP13, PPIG, CLN6, HABP4, BYSL, NRBP1, LRIG3, PPP1R3D,
LEMD3, MICALL2, BBX, TFAP4, CCDC9B, KIF1C, ABCC1, DDX50, VDAC2, MIOS, RPLP2, WDR11, TMX2, DGCR8, KANSL1, TRA2A, MARK2, CCAR1, SRPK1, SNTB2, H1-10, NHERF1, SLC20A1, CEP170B, IVNS1ABP,
LPIN1, CCNT2, SON, TAB3, FAM234A, MYH10, ARHGAP35, FASN, MAP3K21, NAF1, ERCC5, LRRC47, NCOA3, MFF, ADAT1, AFAP1L2, ESYT2, CDS1, TBC1D9B, GCC1, PRKAR2A, DST, UTP20, ZNF408, RALGAPA1,
SPACDR, DCAF1, POLR2A, LRRC8A, SUMO1, EAF1, FIP1L1, NCAPG, LETM1, PRPSAP2, TJP1, STAMBPL1, PALLD, SETD2, CAD, ANKRD17, ITPR3, PYM1, LMO7, LPIN3, GTF3C1, HNRNPA3, DDX41, SF1, VCL,
TNFRSF10B, THOC2, ARHGEF12, SLC26A6, CLASP1, NUMA1, PLEKHG2, LRP1, KIAA1671, AKT1S1, NUCKS1, STK3, ZC3H11B, BACH1, DKC1, USP14, UTP18, PYGO2, KIF15, ZDHHC5, PTGES3, SH3BP2, TTC4, SMARCA5, TBC1D5,
MFAP1, ARHGDIA, CCNY, EVA1A, CDKN1A, PEX14, KPNA2, UBAP2L, MAST2, RELCH, DNAJC1, AATF, MARCKS, ARHGAP27, ATG9A, TFIP11, FOXC2, TOMM70, USP16, KAT7, ZMYM4, CDK13, BAG3, TEX2, IQGAP1,
LRRFIP2, VAPB, ZNF768, SPTBN1, EPHA2, DNTTIP2, PPP1R14C, RAB12, TOM1L1, BCLAF1, UBE2O, TFDP1, TGFB1I1, CDC42BPA, TNIP1, FOSL1, NEDD1, ZBTB7A, TP63, XPO4, ABCC5, NUCLEOLIN, NUFIP2, ZNF618, NOTCH4,
ING4, DEK, LAMC2, WDR20, RSL1D1, ARL6IP4, SNX29, BABAM1, POLD3, PITPNM3, DBNL, RPL26, SRC, ACAP2, APBB2, CSNK1D, CLCC1, PDXDC2P, TNS3, PHIP, IRF2BP2, FBXO38, BRAP, PXN, SASH1,
PWP1, PAK3, SMARCAD1, FARP1, SRSF4, SMG1, MECP2, DPF2, MYH9, PRPF38A, APTX, COPA, NFKB2, MAK16, HMGA1, PRR12, PLEKHA7, TRIM3, INF2, U2SURP, IRF6, LRCH1, RALGAPA2, HMGA2, PRRC2B,
ZNF574, MXRA7, ANP32B, FMNL2, ARHGAP45, CARMIL1, PRKAB2, RNPS1, AKAP17BP, AAK1, CCDC9, TP53BP1, EBAG9, KIF14, AHNAK2, PHACTR4, TRAF7, SART1, PTPN14, ATXN2L, AMPD2, PPHLN1, ADD1, EIF4G2, CERT1,
SYMPK, TTYH3, UBE2J1, LBR, HMGCS1, ILRUN, ARID4B, MPZL1, CLASP2, CTNND1, TMEM237, NFIA, SMARCC2, LRRC41, AAAS, SLC7A5, HNRNPM, HNRNPK, TAF1, LYSMD2, DTNBP1, SEC62, CSTF3, HNRNPCL2, MEF2D,
NOL8, LIG3, SIN3A, MAP2K2, MISP, TOP2B, MAP1S, ACACA, POLR3E, ENO1, REPS1, FTHL17, PGRMC2, TICRR, HECA, ZC3H15, RBM39, FGD4, LAS1L, ITSN2, ZNHIT6, COG5, CDK9, ARFGEF1, DDX24,
SLC39A6, HNRNPA1L2, OSBPL3, HDGFL2, POLA2, PTPN3, VPS13D, CLUH, PGM2L1, GAPVD1, PSD3, MAP3K4, GALNT7, ZHX1, DCAF5, CCNK, ABI1, ARFGAP1, HSP90AA4P, TERF2IP, RPL29, EPN2, CALD1, UBR5, PTPN12,
PKM, NAV2, WIZ, NOC2L, OSBPL5, PWWP2A, MAP7D1, RING1, MICAL3, TRMT10A, YEATS2, NR3C1, RBM5, WAC, ERRFI1, RRM2, NACA, ZNF687, IRX2, MARCKSL1, USP7, RRP1B, ALKBH5, DPYSL3, PTS,
ZMYM3, SACK1H, LASP1, GLRX3, MED12, TRA2B, ADAM9, SPEN, RPL36A, NF1, SERBP1, PPP6R3, WTAP, UBXN7, DTL, HDGF, MYO1C, USP15, NELFE, SLC23A2, KLC1, AKAP11, KIAA0930, NSFL1C, NSMCE4A,
PHLDB1, PATL1, WDR44, LYN, IRS2, AMOTL2, BNIP2, STRN3, PLCB3, BCAR1, PHRF1, ARFGEF2, MYO18A, TNRC6B, TMPRSS13, DLGAP5, PHKA2, SLC9A1, NUP35, SRGAP1, CNOT12, FBXO42, MAP4K4, KAT5, STK11IP,
WWP2, VPS4A, SLC1A5, NBN, STUB1, BSG, HNRNPCL1, EML4, VAPA, RRAS2, MATR3, ARHGEF16, EIF4B, CSTF2T, SNRNP70, MACROH2A1, NUP98, RB1, PTDSS1, NMD3, SKIC2, RABEP1, MVP, ZNF106, RPL34,
STIM1, NAP1L4, TBC1D15, MPHOSPH8, TASOR, PKN2, RAF1, PLEKHA6, MYO9B, CAST, WDR43, SRSF9, WARS1, CHD1, CEP131, RMDN3, AP3B1, MIER1, SH3KBP1, DDX20, SMG8, GFPT1, BAG6

Study: PMC9217955
